L-glutamate dehydrogenase [NAD(P)+] activity
Caenorhabditis elegans, Gene Ontology annotations

Catalysis of the reaction: L-glutamate + NAD(P)+ + H2O = 2-oxoglutarate + NH4+ + NAD(P)H + H+.

Identifier: GO:0004353
Synonyms: L-glutamate:NAD(P)+ oxidoreductase (deaminating)
Parent terms: is a amino-acid dehydrogenase [NAD(P)+] activity
Child terms with annotated genes: L-glutamate dehydrogenase (NAD+) activity (1)
Aspect: molecular function
Evidence codes: IEA electronic annotation

Genes annotated directly (1):
- gdh-1 (Glutamate dehydrogenase): enables, IEA
